PCGF6 (Homo sapiens): relations recorded in MSigDB transcription factor motif sets

PCGF6 has its expression controlled by NRF1; RUNX1.